GO term: cellular response to light intensity
Species: Drosophila melanogaster
Database: Gene Ontology annotations
Description: Any process that results in a change in state or activity of a cell (in terms of movement, secretion, enzyme production, gene expression, etc.) as a result of a light intensity stimulus.
Identifier: GO:0071484
Parent terms: is a response to light intensity; is a cellular response to light stimulus
Child terms with annotated genes: cellular response to high light intensity (1)
Aspect: biological process
Evidence codes: IMP mutant phenotype

Genes annotated directly (2):
- Ekar (Eye-enriched kainate receptor): involved in, IMP PMID:25831426
- Ih (I[[h]] channel): involved in, IMP PMID:25831426

Further genes annotated to more specific terms (1):
Tsp42Ej
